R3HDM2
Homo sapiens, miEAA, miRTarBase mature

microRNAs (31):
- hsa-let-7c-5p
- hsa-miR-125b-5p
- hsa-miR-128-3p
- hsa-miR-1299
- hsa-miR-1972
- hsa-miR-216a-3p
- hsa-miR-24-3p
- hsa-miR-3202
- hsa-miR-3681-3p
- hsa-miR-383-3p
- hsa-miR-4269
- hsa-miR-4284
- hsa-miR-4493
- hsa-miR-4533
- hsa-miR-4645-5p
- hsa-miR-4673
- hsa-miR-4753-5p
- hsa-miR-4755-3p
- hsa-miR-4786-3p
- hsa-miR-514a-5p
- hsa-miR-518c-5p
- hsa-miR-5582-5p
- hsa-miR-5693
- hsa-miR-6079
- hsa-miR-6128
- hsa-miR-671-5p
- hsa-miR-6715b-5p
- hsa-miR-6828-5p
- hsa-miR-6895-5p
- hsa-miR-7977
- hsa-miR-875-3p
